Phenotype: Exercise-induced muscle cramps
Species: Homo sapiens
Database: Human Phenotype Ontology gene annotations
Description: Sudden and involuntary contractions of one or more muscles brought on by physical exertion.
Identifier: HP:0003710
Synonyms: Exercise-induced muscle cramping; Muscle cramps following exercise; Muscle cramps on exercise; Muscle cramps on exertion; Muscle cramps with exertion
Parent terms: is a Muscle spasm
Child terms with annotated genes: Exercise-induced leg cramps (1)

Genes with this phenotype in their diseases (17):
- SLC16A1 (solute carrier family 16 member 1): metabolic myopathy due to lactate transporter defect (OMIM:245340)
- PGK1 (phosphoglycerate kinase 1): glycogen storage disease due to phosphoglycerate kinase 1 deficiency (OMIM:300653, 1/1)
- PFKM (phosphofructokinase, muscle): glycogen storage disease VII (OMIM:232800, 2/3)
- CHCHD10 (coiled-coil-helix-coiled-coil-helix domain containing 10): Lower motor neuron syndrome with late-adult onset (ORPHA:276435, frequent)
- CPT2 (carnitine palmitoyltransferase 2): Carnitine palmitoyl transferase II deficiency, myopathic form (ORPHA:228302, occasional); Carnitine palmitoyl transferase II deficiency, severe infantile form (ORPHA:228305, frequent)
- PYGL (glycogen phosphorylase L): Glycogen storage disease due to liver glycogen phosphorylase deficiency (ORPHA:369, occasional)
- ATP2A1 (ATPase sarcoplasmic/endoplasmic reticulum Ca2+ transporting 1): Brody myopathy (OMIM:601003, 1/1)
- LAMP2 (lysosome associated membrane protein 2): Danon disease (OMIM:300257)
- PGAM2 (phosphoglycerate mutase 2): glycogen storage disease due to phosphoglycerate mutase deficiency (OMIM:261670); Glycogen storage disease due to phosphoglycerate mutase deficiency (ORPHA:97234, frequent)
- CAV3 (caveolin 3): isolated elevated serum creatine phosphokinase levels (OMIM:123320); rippling muscle disease 2 (OMIM:606072, 2/8)
- RYR1 (ryanodine receptor 1): Exercise-induced malignant hyperthermia (ORPHA:466650, occasional)
- DMD (dystrophin): Symptomatic form of muscular dystrophy of Duchenne and Becker in female carriers (ORPHA:206546, occasional)
- MLIP (muscular LMNA interacting protein): myopathy with myalgia, increased serum creatine kinase, and with or without episodic rhabdomyolysis 1 (OMIM:620138, 3/8)
- HINT1 (histidine triad nucleotide binding protein 1): Autosomal recessive axonal neuropathy with neuromyotonia (ORPHA:324442, frequent)
- DPYS (dihydropyrimidinase): dihydropyrimidinuria (OMIM:222748, 1/1)
- LAMA2 (laminin subunit alpha 2): muscular dystrophy, limb-girdle, autosomal recessive 23 (OMIM:618138, 1/5)
- PYGM (glycogen phosphorylase, muscle associated): glycogen storage disease V (OMIM:232600); Glycogen storage disease due to muscle glycogen phosphorylase deficiency (ORPHA:368, frequent)
